# Anterolateral visual area, layer 5

Organism: Mus musculus (genes given as human orthologs)
Source: Harmonizome dataset Allen Brain Atlas Adult Mouse Brain Tissue Gene Expression Profiles
Set type: tissue
Association: gene-tissue associations by differential expression of gene across tissues
Measurement: gene expression by in situ hybridization

High expression (826):
PEX2, RPS27A, MMGT1, BOLL, CAMK1G, IFITM5, ARL8B, OVOS2P, FOXN2, H2AZ2, C9orf40, HIF1AN, MTA1, SCN1B, DUSP26, TBC1D19, CASP7, THNSL2, MOCOS, BBIP1, LYAR, GLIS1, PRKAA2, BLOC1S1, SMG7,
KCNH5, LCN12, GTSE1, MICAL1, GPI, KLHL20, BYSL, KCNN4, TXNDC15, TVP23B, C7orf25, ZNF598, GPAM, USP10, ATP1B4, LYSMD4, PCDHGB6, EED, CLEC4F, APBB1IP, ACYP1, LACTB, EIF2AK3, MIMS2, SSU72,
GMEB1, MAEL, LPCAT3, UBR7, OR5J2, PABPN1L, WDFY4, POLR3H, MYO9B, LOC100129924, MPHOSPH6, UNC13A, CDH26, JMJD4, FAM76A, ZNF800, WDR83, FARP1, GSC2, LOC101928220, AKIRIN1, RTF2, C16orf46, MYL1, DENND5B,
AGMAT, MIXL1, DNASE2B, SIRT7, STAG2, UCHL5, OR10S1, CCHCR1, GPR21, FBRSL1, GMPR2, DCBLD2, CREB3L4, KRT1, HR, TET3, TAF5L, TMEM240, GAL3ST1, UEVLD, SNX5, SPAG6, EFHD2, TUT7, ARL11,
NDEL1, ACTR1B, PLAUR, LOC728637, SORCS1, ROM1, CAV2, PTEN, DPY30, ANKLE1, ANKRD33B, TNNT3, WDR33, CNEP1R1, SLC35D4, PDCD10, SLC30A4, TIMM8B, CABLES1, KRT24, KNSTRN, FAM110A, LYRM1, ACP3, EGR2,
YIPF3, BORCS6, TAF11, TDP1, POLR1H, ROS1, ASH1L, DSN1, SHANK2, TNPO3, PRPF39, PIK3R5, CDC26, ATP1A1, ZNF205, JDP2, CCDC138, RAB28, TMEM86A, CDPF1, HEBP2, ZNF281, NRAS, ACSS3, PTK2,
CHMP7, LRWD1, CCDC9, MEIOC, OR6F1, SLC9A4, FERD3L, KLHDC1, SKAP2, TRPC4AP, EHHADH, ZNF560, GRAMD1B, LLGL2, NEIL3, SUSD3, CSNK1D, E2F3, SLC17A5, ASAP1, TMEM220, ZKSCAN8, SFTPA1, GPA33, ANKZF1,
SUGCT, APOB, PFKP, UTS2R, ADAM20, CRACR2B, NUDT14, DNAJC14, PIP5K1C, DUSP3, SLAMF6, IRX6, ENDOV, PSMA5, DTWD1, GALNT7, ZC3H10, ZAR1, SDHC, CCDC28A, PCK2, POLR2J, MTX1, ACVR1B, HNRNPR,
CPPED1, LRRC56, JSRP1, ALOX12, MAPK8, L3MBTL3, BCL2L11, MMRN1, ARFGAP3, ZNF428, ZP1, PTRH1, ADAMTS8, CLK3, IFI16, WASHC3, ZNF790, IGFN1, TNPO2, YJU2, LTB, HMGCR, CD34, BCDIN3D, VPS36,
ZNF280B, TFDP1, RHBDF1, IL17RA, STOM, NT5C, STUB1, CFAP74, DAPK3, MFSD2A, RPUSD1, SPATS2L, FERRY3, INTS13, GNL3, MRGPRX2, SH3BP2, ZNF282, ZNF648, B3GNT3, DCAF12, LHFPL1, ASPSCR1, FAM110D, BPIFB3,
ROR1, POLA2, RRM2, RPA2, DUSP29, NHLRC3, PHF1, ZC3H14, RPL7L1, ARL4D, GPR158, DUSP9, BFAR, DYM, MTBP, ELL2, DLG1, C16orf90, SRPK1, TMBIM4, AMBRA1, SERP2, OR13A1, FADD, RAVER1,
STRC, CPXCR1, CA5B, SBDS, FHIP1B, ASF1A, SMYD5, LAMC2, PEX11G, ATP2B2, DCAF5, FEZF2, CSNK1G3, C3orf70, ACIN1, CCAR2, RNF214, SPATA31F1, NCCRP1, TRAPPC6A, PURB, GPR20, SEPTIN1, GPKOW, ZNF436,
HABP4, THAP11, EFNA1, ATAD1, SEPHS1, THOC1, URI1, SPC24, OSBPL10, SIGLEC10, CENPH, ZDHHC2, FBXL16, YPEL3, PTX3, UBIAD1, DPP10, F7, CTSG, AGXT, TAAR6, STARD3, PPP1R15B, ZNF169, ADGRF2P,
FANCG, MPST, VPS8, LRRC41, FCN1, BMAL2, ATG4C, JCAD, ATG13, SMIM24, SAFB, NSMCE4A, DNLZ, NPM2, ARC, FBXW5, STX1B, AFAP1L1, ADD2, SPIRE1, LY6E, TNNC1, PRR3, MAST3, STRBP,
MYL4, LACC1, POC1A, SLC4A11, MYOG, DUSP6, SFRP4, TBC1D20, PER2, CYB5R4, ALG3, GSTK1, F2RL1, DLGAP3, SPRY1, TRPM6, FRMD6, BRD7, KLHL30, GPR143, CACNB4, EIF4E, LRRIQ4, TMEM117, ATF7,
PIN1, REC114, CLDN9, HOXB1, TIMM44, CUX2, BHLHE40, NPNT, HLA-A, SETD3, FFAR3, PODN, HMX2, NDUFS4, MTHFS, CDK5R2, PSMB3, POU4F2, NDFIP2, GIPR, SAMD7, MTMR7, KCNT2, DNAJB5, MCUR1,
RSPO4, ZNF667, SH3GL2, CDKL5, SAMD15, NIFK, RAB3D, WARS2, SNX12, OAZ3, OR52B2, BAZ1A, TMED5, PPP1R10, PTRH2, HS6ST3, ING2, RGS4, SKP2, SLC10A7, OR7C1, RD3, DCTN6, KDM7A, CD7,
DDX54, WDR45B, NR4A1, ASCL2, DAB2IP, ECT2, UCP1, PIM3, ZBTB10, IER5, SPTBN4, RALY, FAM167B, PLEKHA4, ARL16, TRAPPC1, TRA2A, PPIF, SPRED2, TAF9, FOXN4, UTP14A, SMTNL1, TCEAL5, UHRF2,
CTPS2, SELENOK, THPO, NFATC4, TBCCD1, TMUB2, UGT2B7, EIF2B2, PIERCE1, SPPL3, PER1, SFMBT1, PIBF1, CNNM4, INSM2, EGR1, RRAS, PTCD3, PDLIM1, TENT2, BANP, BIRC7, RAMP1, OPN4, TIMM21,
GOSR1, UNC50, LCK, ADNP2, WASF2, CEP55, MSTN, NUDCD3, RPS6KA3, BNIP1, FDXR, MAPK7, TP53INP2, PEX11A, HECW2, KCNB1, TOR4A, FOS, PHF24, SYTL2, ARK2C, MDFIC, CBY3, GARRE1, SSX2IP,
TBC1D13, MYO18A, OAS2, TMEM138, CYTL1, KIAA1549L, NRN1, WDR5, DNAJC28, MINDY4, KMT2E, CIT, SNCB, EGR3, FGA, TOPORS, MTPN, TBC1D8B, CCDC33, FGF9, ABHD6, BAG5, CYP8B1, EXT2, ZNF471,
ZFYVE16, C1RL, OXNAD1, PSMD3, SORCS3, SPMAP2, INTU, DGKH, PRR14, MED14, MIOS, SLC1A5, TOMM22, TSPAN7, CHMP6, KLC3, GTF3C4, TPT1, CCKBR, CALHM6, AMMECR1L, RARS2, MPIG6B, WHR1, PDZRN3,
CTRB2, LAMP5, ACAP1, BRINP1, GCA, PKM, SAMD4B, CELA2A, UBE2L6, FAM133B, UBXN2B, HKDC1, ENTREP2, NQO1, CLEC4G, GID8, EXTL1, PIH1D1, LIMA1, MRPS6, IL23A, GPR160, POLI, PYCR2, UBE2Q1,
TIMM17B, POF1B, VGLL2, KLF9, LARP1, GATA6, SNTB2, GRINA, RTL1, TAAR2, PAMR1, PTPN23, RILPL2, DBT, CCDC169, RASL11B, API5, IL1RAPL2, BCL9, VRTN, OR13J1, EPB41L2, SEC14L2, PAK5, PPP1R14D,
SLC30A7, THBS4, INSIG2, ADAM33, NFYB, KLF5, ATRIP, TMEM200A, ANXA11, VMA22, UCMA, MAP3K5, KCNK2, ROMO1, RHOBTB2, CLYBL, SLC35A4, DCTPP1, TRPV2, YBX3, SLF1, PPM1B, APBA2, ARPP19, DDX19A,
STX1A, C14orf39, CMKLR1, CD8A, KCNMB4, RALGAPA1, SLC2A10, LARP4B, FGR, TMPRSS15, VIPAS39, UBTD2, C6orf141, ASRGL1, ZBTB16, UVRAG, USP7, CCDC166, RPAP3, TERB1, LINGO1, MTHFD1L, CIRBP, PRKAR1B, SLC25A43,
SLC61A1, TSSK2, ALPK1, FBXO9, ASB10, SNRNP27, MLYCD, ZFP69, PCDHGB3, GDF7, MIDN, RPH3AL, ABHD14B, DPP8, PUDP, SLC25A23, CD6, CNDP1, BKGD, RTF1, POLG, SLX4, CCNG2, UIMC1, LNPK,
TP53RK, BMP1, LGI1, LRRC2, TAS2R4, SYN1, ZFAND4, DMP1, CPS1, LCMT2, MRPS16, LMBRD2, NLRP12, PPID, HINT2, NUDT5, NR1H3, FAM174A, TLCD3A, FBXO45, CCNT1, TFPI2, OLR1, IPMK, ELL,
METTL25B, DAPK2, KSR1, BTBD8, BMERB1, PLXND1, LYST, KAT14, FKBP2, NSL1, OGA, USP1, QTMAN, PAIP1, FBXW7, HIPK4, NMD3, PXMP2, SLC52A2, CNTN3, VPS26A, NSG2, HERC4, SLC39A1, OR11L1,
WNT3A, EBAG9, LRRC4C, HNRNPUL2, RNASEH1, SSTR5, ESRP1, ZNF446, PDE8B, LSR, CCN1, MED10, EFCAB6, KIF1C, LARGE2, SLITRK5, MTERF1, YTHDC2, PLA2G4B, KRTAP15-1, MINPP1, MEAF6, CASP8, OPN1SW, MAT2B,
HIRA, AMZ2, HIC1, HHIPL2, MCL1, ATP5MK, DNAH14, ZBTB26, GCK, HSH2D, SCGB1A1, COMMD4, BBLN, ZNF652, FH, RBKS, GAB2, FNDC11, RECQL4, CPA5, TCTN3, DIS3L2, ZDHHC8, GATAD2A, SCN11A,
RCOR1, ZNF236, ANKRD44, RTP4, GMPPB, ISG20L2, MAPK9, HARBI1, WNT10A, ALDH3A2, ADAMTS13, PRKAG1, MGAT4A, TFPT, GRPR, MRPS17, PIN4, B3GNT7, PKNOX2, PPME1, GNA12, KLK5, DCTN5, TRPM8, WNT9A,
NCEH1, C11orf87, KCNQ3, TMEM121B, CUEDC1, CDT1, SAA1, IRGQ, HOXB3, RPP25L, DPY19L1, PPM1L, KPNA7, MNX1, RIMS1, DIMT1, RBM39, BCL7A, RNFT2, SCUBE1, TRAPPC3, PAK1, VOPP1, BTBD10, CEND1,
GIPC1

Low expression (752):
AXL, CEP63, CAPN9, PTTG1IP, KIF12, PALB2, ENTPD2, MACROD1, ZNF182, CDCA5, SLC16A4, CTSS, GET1, HOOK3, RAB39A, LRBA, DOCK8, RCBTB2, PSMG2, IMPG2, H1-8, PPP4C, SLAMF7, BAMBI, SLC34A1,
SPAG1, CLDN12, CBX5, SH3BP5, PLEKHN1, LCA5L, GP1BA, TXNIP, DECR1, THEM5, AHCYL2, INHBC, ISLR, CMKLR2, TMEM185B, RBAK, SRPRB, ROPN1L, G3BP1, CDK5R1, TFAP2E, CD247, VGLL1, TCL1A, CELA1,
PKIA, SLC12A8, FSTL1, IL17RC, WBP4, SERP1, SLC7A6, FUT7, ARL14, SERPINF1, SLC35A3, CHD7, ZBTB5, AAMP, GRK2, SLC23A3, ANO1, APOA2, P2RX5, GJB5, WDR86, CCDC106, STBD1, ITIH5, ZBP1,
MOSMO, DNM1L, AXIN1, HDC, C1GALT1, PLD2, RAB13, PARP12, STC1, EVI2B, SHROOM1, ERLIN2, OGFOD3, BCAT2, TAFAZZIN, TEX261, NHP2, FIGN, SLC9A8, FOXD4, MIMS1, LRMDA, TSSK1B, TCF19, UFC1,
ALDH1L1, STAB1, TLE5, TMEM218, MFNG, CFAP418, WBP1, NUP93, ERICH1, NAT1, CDKAL1, ETAA1, MRPL32, TCF7L1, TMUB1, KYAT1, CD177, ELOVL3, PDGFD, CMTM8, NHSL1, OVCA2, MS4A7, SMTN, CHPT1,
MTSS1, TRIM31, MIA2, PAH, EXOSC3, FLT1, MAGEH1, ADH7, LRCH4, APOBEC3B, RPS26, MZT2A, CYB561D2, TAP1, PALM2AKAP2, KCNE4, SLC22A12, GJA5, SBNO2, SGPP1, ZFYVE26, MYL12B, TYW5, CMPK2, MACROD2,
TAS1R3, WNT7A, ENOX2, HEATR6, CACNG5, OAS1, TMEM35A, MUM1, PCDHB2, BCAN, FGFR1, RNF216, BCHE, ENKUR, DNAJB4, MEP1B, AAR2, CDH23, TSR2, ZNG1A, FKBP9, ABCA12, SPATC1L, KCNQ1, SOD3,
ATP1A4, ODAD4, PPP2R1A, TOR1A, RTL8C, YARS1, CRAMP1, SLC35F2, KCNH2, PPHLN1, CCNDBP1, GPR101, GPX2, SMG9, FRRS1, DPPA4, TMEM160, LRIG1, MBD3L1, EFCAB7, REPS1, TMEM209, DBP, RAD54B, SMIM3,
PIAS2, PKNOX1, DDX5, CCDC47, HELB, PDGFRL, TIFAB, CIZ1, AGFG2, ARMH4, VIM, NDRG2, ADGRE5, VIL1, SURF4, NT5C3A, UBR4, MAPK3, MED31, FCGR2A, RNF213, METAP1D, TMEM176A, STYXL1, ABCG2,
LINGO4, NUTF2, NODAL, MITF, NFATC1, PLP2, ANKRD22, ZFHX3, CSNK2A1, ILF3, CSRP2, SFR1, CHORDC1, TRIM9, PCBD1, FASTKD3, SPARC, TINAG, CEP57L1, HGH1, NRL, PDGFRB, EXOC3L2, EVA1A, RAB22A,
FGF20, HACL1, CD74, CD8B, COL8A2, ARMCX6, ART4, GLI1, HAUS4, TRNT1, SMS, TNIP3, TMEM253, CYP20A1, TPO, CAMP, SYAP1, PLIN3, S1PR2, UBLCP1, OR10C1, TCEAL7, SLCO3A1, MED28, BICRA,
STX2, FAM209B, MOB3B, SDC4, KDF1, RNASET2, HDGF, REC8, DEPP1, AMDHD2, IQCF1, TEKT3, USP50, DDX17, ANXA2, MPPED2, CHIA, EFS, TSPAN8, CHAF1A, CFAP161, SLC25A5, FNDC7, THUMPD1, LONP2,
PGM1, NANOS3, SNAPC4, EFEMP1, GOLGB1, HIGD1A, PPP2R2B, FIG4, CACNA1C, GNGT1, RIT2, AUH, CCNO, C3orf52, EIF5, ELMO1, CST3, ST7, EDDM3B, APPL2, HES7, TSN, P4HB, PLXNB2, ASPN,
ACY3, DHRS7C, RIT1, GALNT17, HDAC11, ITIH3, BCS1L, SPP1, FBXO8, KCTD9, PRMT2, C1QL2, MTM1, TXNRD3, CD164, ANO6, ESR2, STIP1, POLR2B, C19orf47, NUDT11, PLD5, KPNA4, CACUL1, DGAT1,
ARMC7, GNAI3, KLHL34, ECH1, ISL2, CASQ2, FASTKD1, PCYT2, IDUA, ALS2CL, UCK1, HOXA5, SRP72, PIK3R3, DYNLT1, CMTM5, UBE3A, BLCAP, REEP4, IQCF5, PPM1G, LHFPL3, HECTD4, TIMM29, OR10V1,
RASIP1, STX16, BEX3, TNFSF14, NMUR1, UPF1, STEAP3, OR13G1, LRRC20, PRR5L, TRAPPC5, CDH3, SCRN2, RAB29, MAPKBP1, ACOT8, GJA1, SLC25A24, PLA2G4A, CAPS2, EFEMP2, CSK, APOOL, EBF3, PRDX6,
ERAS, MEGF11, NOTCH3, SUV39H2, ATP1A2, BCL2L1, CRLF2, ALDH1L2, VPS50, DPP6, ZNF358, ZNF276, RNF223, MSS51, GOLPH3L, GTF2I, MS4A13, MOK, DLK1, SLC9B2, YTHDF2, COL11A2, DNAAF9, GPT2, PAN3,
NNAT, TJP3, COPA, COLEC12, TMBIM1, TKTL1, SHKBP1, COPG2, DMRT3, SEMA7A, NEK5, FLVCR2, BRMS1L, MYD88, ACTL7B, PABPC4, BAIAP2L1, GPR139, GPR37, AQP4, NFIL3, BBC3, DYRK1A, LSAMP, PDK4,
TMEM184B, MLF1, RRM2B, PRLR, FFAR4, FABP12, GORASP2, TROAP, PNP, MAVS, IP6K2, TTC16, PAK2, RBM27, KCNE3, CD320, KCNH8, UFSP2, ACACB, SAMHD1, MAGED2, ATRAID, ARL6IP1, ABHD4, SCAMP1,
ZFYVE21, NANS, HMCN1, ADI1, SEC24C, FZD8, MAPKAP1, SLC6A13, LIN7C, S100PBP, POLD1, ZNF687, TKT, SYTL3, KRTDAP, SMU1, MRPS5, TNFRSF21, PIGT, TTC24, TNRC6A, ATP2B3, SLC5A3, CREB3L1, KERA,
TOR1B, FXYD4, TMPRSS6, SPAG8, RASA1, COL6A2, DTD1, FIBP, RNASE12, TULP3, TIMP1, IGFBP3, USP9X, DLL1, PRNP, MGP, CTRL, BLTP2, B3GNT8, ISOC1, OR1M1, RUSF1, PCSK6, PPY, CYP2J2,
LPCAT2, STAMBPL1, EGLN2, ITGA9, IL1B, PKD1L2, RAD9A, ZC3H11D, CDK18, ASB6, SLC26A6, TLE3, ADHFE1, MXRA8, DHCR7, PALLD, PCDHB16, GSTCD, RBP3, HS6ST2, OR1S1, ADAT1, NEDD9, CPSF1, TCAIM,
NEK4, CD226, ZSWIM9, RIMKLA, ZNF786, ZFR, TARS2, TCIRG1, SPMAP2L, KIAA0040, PIGS, POLR3E, DNAAF2, HHAT, WDFY1, NAA80, GGT1, MKKS, GFAP, PWP1, S100A16, RBM47, CD200, XPR1, MYOC,
FBLN1, ASB1, CLCC1, GSX1, TIMCC, TMEM8B, CYP4F12, WDR25, STARD3NL, MTIF3, APOE, PCDHB1, DPYSL3, BANF1, KCNJ8, CDX2, PHLDB1, ATPSCKMT, FADS1, HOXD10, KIAA1328, SLC38A1, FBXO5, DCN, SSC4D,
TM4SF20, NACA, SLC2A5, VARS1, GALM, ITM2A, ZIC5, TRPM7, CLDN10, ATIC, IGF2R, WNT7B, NDUFS3, SLC25A33, SLC36A4, ADAMTS2, SCPEP1, SCNM1, ARHGAP36, CNOT11, POU4F1, MC4R, KRT73, ANXA1, SCG2,
UCKL1, RTTN, GABARAP, WNK1, NAA30, NCOA4, ADORA2A, PAPSS1, TTC1, CETN1, ALKBH2, ACACA, RBBP6, POLD2, TAF15, ASCC2, KLHL24, TSTD2, COL4A5, SBK3, RHEBL1, SLC8A3, DUSP28, DNAJC11, PTPN13,
TNS2, INTS8, PLEKHA1, PDE9A, MST1, SASH1, OSTC, LRAT, SRPRA, FBXO36, MMD2, PARP10, ABCD3, GNG7, POSTN, RARRES2, EIF4A3, FRS2, SVIP, DCAF10, AMIGO2, IGF2, SELENOP, CHID1, RBBP5,
NUP98, RPL4, TMEM192, PLPP7, POFUT2, ADGRF4, GAREM1, PNPLA6, MED27, CHGB, RUBCNL, FHL1, CNIH1, CTRC, STRA13, TASP1, ITSN1, RASSF8, CDH1, SDCBP2, MGAM, PCNX3, USP22, RPS12, SCARB1,
PTF1A, ORAI1, GPAT3, CCKAR, VAV1, MBOAT1, ZPR1, ATP5PF, MAGT1, BARD1, HADHB, PIK3IP1, CCM2, SPACA3, LRP1B, MATCAP2, SNAPIN, LIMK2, NPHP3, KCNJ16, PEBP4, MARK4, DDR1, CFTR, C9orf85,
INCENP, BCL6, DCUN1D5, ZNF383, AHCY, GCNT3, TM9SF4, TREX1, SSR1, RPL7, LY6G6C, PAIP2, LDLR, RBIS, BTD, CD302, ETNK1, HAAO, LCOR, SMPD2, BRS3, KMT2B, CFAP126, CFAP263, TCEA3,
CDK20, NBAS
